Splenic Hypoplasia
Homo sapiens, Enrichr library DisGeNET

Set type: genes associated with a disease
Resource: https://www.disgenet.org

Genes (9):
- CCL3 (C-C motif chemokine ligand 3)
- CCL2 (C-C motif chemokine ligand 2)
- NKX2-5 (NK2 homeobox 5)
- IL1B (interleukin 1 beta)
- MMP9 (matrix metallopeptidase 9)
- MMP3 (matrix metallopeptidase 3)
- ICAM1 (intercellular adhesion molecule 1)
- RPSA (ribosomal protein SA)
- SELE (selectin E)
